Organism: Homo sapiens
Source: ChEA3, Enrichr query co-occurrence library
Content: the 300 genes that most often appear with the factor in gene lists submitted for enrichment analysis

Co-occurring genes (295):
EGR1, LRIG1, ZNF75A, HOOK1, NCOA3, SERPINB8, CADPS2, COLEC11, BHLHE40, HOOK2, CTDSP2, PGF, PDPK1, ITM2C, TXNIP, CYP1B1, ZNF302, SMIM29, FZD9, MLF2, CXCR4, CITED2, ARHGAP42, SLC16A14, AURKB,
FOS, ZNF404, GDF15, HHAT, OSER1, PLK2, ZNF606, PRICKLE1, PRNP, CHD6, POLR1G, SESN1, ZNF594, SGK1, GNPDA1, EFNB2, PIGU, FANCA, PRKCSH, HERC5, TPM1, NRIP1, STC2, MT1X, PRSS23,
CELSR1, PMAIP1, PXDN, RHOU, TP53INP1, ZNF329, PTP4A3, DPYSL2, BEX2, RHOB, NFKBIA, MAFB, CAMK2N1, B3GNT2, FEM1C, DDIT4, DEPTOR, ZNF615, PMEPA1, SOCS2, VCAN, ZNF239, ZNF91, ID3, HMGCS1,
CCN2, ZNF181, POLR1B, LRRCC1, IRS2, HDAC9, HSPA2, ZNF260, CHD9, LONRF1, ABCB1, ZNF570, ZNF83, CD55, PCMTD2, KIT, ADM, ZNF711, DDIT3, MYLIP, ZNF772, PCDHB16, POPDC1, VASN, RMI2,
THBS1, MELTF, JUN, BHLHE41, TM7SF2, ZNF577, ENO2, ARRDC3, ZNF605, TIGD1, SGK3, TNS1, TENT5C, CCND1, ALDH5A1, SALL2, ZNF117, PKIA, KLF4, GPM6B, LRATD2, ZNF10, ETV5, LONRF2, BCAR3,
CHEK2, NUCB2, TIMP1, MTERF2, NFKBIZ, NEURL1, ZNF529, SERPINE2, NFE2L3, EPM2AIP1, SHPRH, TOGARAM1, STMN3, CXXC5, PBX1, TTC14, KRCC1, NAV2, P4HA2, IL6ST, GATD3, KMT5B, ZNF140, ATOSA, VSIG2,
SLC46A3, CHST15, ZSCAN18, ANKRD46, ZNF512, ZBED8, RGL1, EFHD1, DHRS3, KBTBD11, OGT, CSRP2, BCL11A, LGALS1, AKR1C3, ZNF248, RXRA, HLTF, SYT11, PNISR, CDK6, SYTL2, PCDHGA5, ZFP82, NETO2,
ZFHX3, SORL1, TGFBI, ABCA3, ZNF544, GADD45B, SLC38A1, PHLDA1, FADS1, TAF7, PAPSS2, ZNF84, ASPM, MEIS2, TENT5A, RHOBTB3, PLPP6, IFIT2, ZNF681, EPRS1, KCNMB3, PARM1, PKN1, ZFP62, YPEL5,
NEDD4L, CEMIP2, RGS2, HNRNPU, EPHB2, ABCA1, ARRDC4, MYB, XBP1P1, ZFP3, CBX7, SMAD7, MIS18BP1, RSRP1, EFNA2, SLC27A3, SULF1, IVNS1ABP, DDOST, FZD4, NUDT11, XK, AP1S2, ARID5B, AHSA2P,
MEF2C, ERO1B, ZNF226, SERPINI1, CDKN1A, H2BC21, MBD1, ATRX, TSC22D3, REPS2, SMC6, SSBP2, GADD45G, KLHL24, LONP1, ACTA2, PPP1R3C, ZNF419, ZNF350, ZNF568, MVP, JAG1, NEXN, CCN1, NAP1L5,
ZFP36, PITRM1, TNS3, HBP1, PDE4D, RNF144B, H2AC6, BRWD1, BIN1, ZNF14, H2BC5, ZNF700, TSPYL2, IGFBP2, IRS1, OLFML2A, PREX1, SULF2, CA2, GPSM2, PSD3, SH3KBP1, ANK3, CDK5R1, DUSP5,
KLF9, SCD5, ZNF441, ZNF268, ZNF274, CARD8, CREBRF, IGFBP5, TOX2, TRIB3, LPAR1, HSPB1, DHX8, NR2F2, KLF6, EDNRB, BCL6, ZNF514, ZNF528, ELAPOR2

Transcription factor: TIGD7 (tigger transposable element derived 7)
